GO term: meristem growth
Species: Arabidopsis thaliana
Database: Gene Ontology annotations
Description: The increase in size or mass of a meristem, a region of tissue in a plant that is composed of one or more undifferentiated cells capable of undergoing mitosis and differentiation.
Identifier: GO:0035266
Parent terms: is a developmental growth; part of meristem development
Child terms with annotated genes: root meristem growth (16); inflorescence meristem growth (2); floral meristem growth (1)
Aspect: biological process
Evidence codes: IEA electronic annotation; IMP mutant phenotype

Genes annotated directly (3):
- RPT2a (regulatory particle AAA-ATPase 2A): acts upstream of or within, IMP PMID:15073153
- PCN (Transducin family protein / WD-40 repeat family protein): acts upstream of or within, IMP PMID:22158464 | involved in, IEA
- AT1G27470 (transducin family protein / WD-40 repeat family protein): involved in, IEA

Further genes annotated to more specific terms (18):
ABI4, AFO, AN3, AT3G03773, AT3G24240, AT3G26540, AT4G02450, AT5G48940, BOB1, BRM, DFB, DRL1, MEKK1, MOB1-like, PLT1, PLT2, PUCHI, TERT
